Cluster headache
Homo sapiens, Enrichr library Rare Diseases GeneRIF Gene Lists

Set type: genes associated with a disease
Resource: https://www.ncbi.nlm.nih.gov/gene/about-generif

Genes (31):
- ADCYAP1 (adenylate cyclase activating polypeptide 1)
- ADH4 (alcohol dehydrogenase 4 (class II), pi polypeptide)
- BDNF (brain derived neurotrophic factor)
- CACNA1A (calcium voltage-gated channel subunit alpha1 A)
- CALCA (calcitonin related polypeptide alpha)
- CLOCK (clock circadian regulator)
- CXCL12 (C-X-C motif chemokine ligand 12)
- GABRE (gamma-aminobutyric acid type A receptor subunit epsilon)
- GABRQ (gamma-aminobutyric acid type A receptor subunit theta)
- GNB3 (G protein subunit beta 3)
- HCRT (hypocretin neuropeptide precursor)
- HCRTR2 (hypocretin receptor 2)
- HFE (homeostatic iron regulator)
- ICAM1 (intercellular adhesion molecule 1)
- IL2 (interleukin 2)
- LRP1 (LDL receptor related protein 1)
- LTA (lymphotoxin alpha)
- MTHFR (methylenetetrahydrofolate reductase)
- NOS1 (nitric oxide synthase 1)
- NOS2 (nitric oxide synthase 2)
- NOS3 (nitric oxide synthase 3)
- NPFF (neuropeptide FF-amide peptide precursor)
- NRXN3 (neurexin 3)
- PER3 (period circadian regulator 3)
- PLCE1 (phospholipase C epsilon 1)
- RBM3 (RNA binding motif protein 3)
- SELE (selectin E)
- SERPINA1 (serpin family A member 1)
- SST (somatostatin)
- STAT6 (signal transducer and activator of transcription 6)
- VCAM1 (vascular cell adhesion molecule 1)
